Organism: Aspergillus nidulans FGSC A4
Source: Gene Ontology annotations
Aspect: biological process
Evidence codes: IBA biological aspect of ancestor; IEA electronic annotation; IMP mutant phenotype

Genes annotated directly (5):
- mac1 (putative copper-activated transcription factor GRISEA): involved in, IBA
- ANIA_06107 (chloride channel protein clcA): acts upstream of or within, IMP PMID:17601488
- ANIA_01924 (copper fist DNA-binding domain-containing protein): involved in, IBA
- ANIA_04842 (SCO family protein): involved in, IEA
- ANIA_07011 (putative copper resistance protein Crd2): involved in, IBA

GO term: intracellular copper ion homeostasis
A homeostatic process involved in the maintenance of a steady state level of copper ions within a cell.
Identifier: GO:0006878
Synonyms: cellular copper ion homeostasis
Parent terms: is a intracellular monoatomic cation homeostasis; is a copper ion homeostasis
